Organism: Homo sapiens
Source: Harmonizome dataset GO Biological Process Annotations 2015
Set type: biological process

Genes (46):
ABCA7 AHSA1 AHSA2P ALDOB ATP1B1 ATP1B2 ATP1B3 ATP5IF1 CHTOP DNAJB1 DNAJB6 DNAJC1 DNAJC10 DNAJC24 FGF10 GABARAPL2 LTF METTL21A MYBPC3 MYH6 MYL3 MYL4 OXA1L PAM16 PFN1
PFN2 PLN PLSCR1 PPIF PXK RAB3A RGN RYR2 SETMAR SLN TLR9 TMEM64 TNNC1 TNNI3 TNNT2 TNNT3 TOR1AIP1 TOR1AIP2 TPM1 TPM2 UHRF1

Gene list: regulation of atpase activity
Any process that modulates the rate of ATP hydrolysis by an ATPase. (Gene Ontology, GO_0043462)
Link: http://amigo.geneontology.org/amigo/term/GO:0043462
